# female gamete generation

Organism: Homo sapiens
Source: Harmonizome dataset GO Biological Process Annotations 2023
Set type: biological process
Association: gene-biological process associations from curated gene annotations
Measurement: association by literature curation

Generation of the female gamete; specialised haploid cells produced by meiosis and along with a male gamete takes part in sexual reproduction. (Gene Ontology, GO_0007292)

Genes (33):
BCL2L10 BMP15 CGB3 DIAPH2 DMC1 FMN2 FSHB FSHR GDF9 HORMAD1 HROB IHO1 KMT2D M1AP MARF1 MCM8 MCM9 MDK MEI4 MEIOSIN METTL3 NANOS1 NANOS2 NANOS3 PARN
PIWIL2 PRDM9 PTN SPO11 STRA8 TOB2 TRIP13 USP9X

Link: http://amigo.geneontology.org/amigo/term/GO_0007292
